Gene list: adult walking behavior
Species: Homo sapiens
Database: Harmonizome dataset GO Biological Process Annotations 2015
Description: The behavior of an adult relating to the progression of that organism along the ground by the process of lifting and setting down each leg. (Gene Ontology, GO_0007628)
Link: http://amigo.geneontology.org/amigo/term/GO:0007628
Set type: biological process

Genes (35):
- GLRA1 (glycine receptor alpha 1)
- KCNJ10 (potassium inwardly rectifying channel subfamily J member 10)
- GBX1 (gastrulation brain homeobox 1)
- ABHD12 (abhydrolase domain containing 12, lysophospholipase)
- DRD1 (dopamine receptor D1)
- TRH (thyrotropin releasing hormone)
- MAPT (microtubule associated protein tau)
- SPTBN4 (spectrin beta, non-erythrocytic 4)
- CHD7 (chromodomain helicase DNA binding protein 7)
- ZIC1 (Zic family zinc finger 1)
- OXR1 (oxidation resistance 1)
- SCN1A (sodium voltage-gated channel alpha subunit 1)
- CLN8 (CLN8 transmembrane ER and ERGIC protein)
- EPHA4 (EPH receptor A4)
- ARRB2 (arrestin beta 2)
- KLHL1 (kelch like family member 1)
- HTRA2 (HtrA serine peptidase 2)
- UCHL1 (ubiquitin C-terminal hydrolase L1)
- CHAT (choline O-acetyltransferase)
- EFNB3 (ephrin B3)
- CACNA1C (calcium voltage-gated channel subunit alpha1 C)
- GLRB (glycine receptor beta)
- DMRT3 (doublesex and mab-3 related transcription factor 3)
- HIPK2 (homeodomain interacting protein kinase 2)
- CACNA1A (calcium voltage-gated channel subunit alpha1 A)
- SCN8A (sodium voltage-gated channel alpha subunit 8)
- CNTN2 (contactin 2)
- DAB1 (DAB adaptor protein 1)
- ATG7 (autophagy related 7)
- NPC1 (NPC intracellular cholesterol transporter 1)
- CEND1 (cell cycle exit and neuronal differentiation 1)
- CACNB4 (calcium voltage-gated channel auxiliary subunit beta 4)
- FXN (frataxin)
- CTNS (cystinosin, lysosomal cystine transporter)
- DRD2 (dopamine receptor D2)
